Organism: Homo sapiens
Source: Enrichr library Rummagene signatures
Set type: gene sets mined from supplementary tables of open-access papers
Resource: https://rummagene.com/

Labelled up (17):
- GRB10 (growth factor receptor bound protein 10)
- EGR1 (early growth response 1)
- KIDINS220 (kinase D interacting substrate 220)
- MAP4K4 (mitogen-activated protein kinase kinase kinase kinase 4)
- PDGFRB (platelet derived growth factor receptor beta)
- RBPJ (recombination signal binding protein for immunoglobulin kappa J region)
- NTRK2 (neurotrophic receptor tyrosine kinase 2)
- PKD2 (polycystin 2, transient receptor potential cation channel)
- GSK3B (glycogen synthase kinase 3 beta)
- NEDD4 (NEDD4 E3 ubiquitin protein ligase)
- PPP1R9B (protein phosphatase 1 regulatory subunit 9B)
- RAB12 (RAB12, member RAS oncogene family)
- INHBB (inhibin subunit beta B)
- NEFL (neurofilament light chain)
- BCR (BCR activator of RhoGEF and GTPase)
- ACACA (acetyl-CoA carboxylase alpha)
- SOCS5 (suppressor of cytokine signaling 5)

Gene list: PMC9538974-JCB 202111137 TableS3.xlsx-AD16 EX527 Up Genes GO BP-Unnamed 41
Study: PMC9538974
